PPARA
Homo sapiens, miEAA, TransmiR Transcription factors precursor

microRNAs (6):
- hsa-mir-107
- hsa-mir-199a-2
- hsa-mir-200c
- hsa-mir-214
- hsa-mir-301a
- hsa-mir-454
